GO term: 4-amino-4-deoxy-L-arabinose transferase activity
Species: Pseudomonas aeruginosa PAO1
Database: Gene Ontology annotations
Description: Catalysis of the reaction: (Kdo)2-lipid A + 2 4-amino-4-deoxy-alpha-L-arabinopyranosyl di-trans,poly-cis-undecaprenyl phosphate = (beta-L-Ara4N)2-(KDO)2-lipid A + 2 ditrans,polycis-undecaprenyl phosphate.
Identifier: GO:0103015
Parent terms: is a pentosyltransferase activity
Aspect: molecular function
Evidence codes: IEA electronic annotation

Genes annotated directly (1):
- arnT (4-amino-4-deoxy-L-arabinose lipid A transferase): enables, IEA
